peptic ulcer disease
Rattus norvegicus, Alliance of Genome Resources disease annotations

Ulcer that occurs in the regions of the GASTROINTESTINAL TRACT which come into contact with GASTRIC JUICE containing PEPSIN and GASTRIC ACID. It occurs when there are defects in the MUCOSA barrier. The common forms of peptic ulcers are associated with HELICOBACTER PYLORI and the consumption of nonsteroidal anti-inflammatory drugs (NSAIDS).

Identifier: DOID:750
Synonyms: acute peptic ulcer with hemorrhage; acute peptic ulcer with hemorrhage and perforation; acute peptic ulcer without hemorrhage and without perforation; gastroduodenal ulcer; gastroduodenal ulcers; marginal ulcer
Parent terms: is a duodenum disease; is a stomach disease; is a Ulcer
Child terms with annotated genes: Zollinger-Ellison syndrome (3); gastric ulcer (39); peptic esophagitis (15); duodenal ulcer (7)
Evidence codes: IDA direct assay; IEA electronic annotation; IEP expression pattern; IMP mutant phenotype

Associated genes (12):
- Cyp2c55 (cytochrome P450, family 2, subfamily c, polypeptide 55): implicated via orthology, IEA based on CYP2C19 (Hsa)
- RT1-Db2 (RT1 class II, locus Db2): implicated via orthology, IEA based on HLA-DRB1 (Hsa)
- Hpgd (15-hydroxyprostaglandin dehydrogenase): marker, IEP PMID:23884819
- Cyp2c66 (cytochrome P450, family 2, subfamily c, polypeptide 66): implicated via orthology, IEA based on CYP2C19 (Hsa)
- RT1-Db1 (RT1 class II, locus Db1): implicated via orthology, IEA based on HLA-DRB1 (Hsa)
- Il27 (interleukin 27): marker via orthology, IEA based on IL27 (Hsa)
- Hmox1 (heme oxygenase 1): implicated, IMP PMID:20610858
- Gsr (glutathione-disulfide reductase): marker, IEP PMID:24480520
- Cyp2c6 (cytochrome P450, family 2, subfamily C, polypeptide 6): implicated via orthology, IEA based on CYP2C19 (Hsa)
- Cnr1 (cannabinoid receptor 1): implicated, IDA PMID:19827302
- Il33 (interleukin 33): implicated via orthology, IEA based on IL33 (Hsa)
- Cyp2c24 (cytochrome P450, family 2, subfamily c, polypeptide 24): implicated via orthology, IEA based on CYP2C19 (Hsa)

Further genes annotated to more specific terms (62):
Igf1r, Fos, Bmp4, Mir29a, Tnf, Trpv1, Cldn4, Cat, Cblif, Mmp9, Il13, Alb, Bcl2l1, Bad, Oxt, Tjp1, Idua, Ptger1, Foxo4, Tff1, Mmp3, Timp1, Muc5ac, Cftr, Casp3,
Egfr, Tek, Mmp2, Col18a1, Fas, Egf, Angpt1, Angpt2, Il25, Agt, Vegfa, Oxtr, Mapk3, Mapk1, F13a1, Tfrc, Faslg, Vdr, Ptgs2, Il5, Ada, Bcl2, Mmp13, Fgf2, Muc6,
Stat3, Nos3, Aco1, Mir223, F11r, Ptges, Slc11a2, Cldn3, Sst, Hrh3, Ccl5, Psmb9
